GOBP_POSITIVE_REGULATION_OF_DOPAMINE_METABOLIC_PROCESS
Homo sapiens, MSigDB 2026.2.Hs, GO biological process

positive regulation of dopamine metabolic process

Exact source: GO:0045964

Members (5):
- VPS35 (VPS35 retromer complex component)
- ABAT (4-aminobutyrate aminotransferase)
- HPRT1 (hypoxanthine phosphoribosyltransferase 1)
- NPY (neuropeptide Y)
- PARK7 (Parkinsonism associated deglycase)
